Organism: Homo sapiens
Source: ChEA3 tissue library, breast
Content: genes co-expressed with the factor in samples of this tissue

Co-expressed genes (299):
BBS7, CCDC82, EXTL2, UBLCP1, MSANTD4, MTMR2, REXO2, ITGB1, CLIC4, FMNL2, BIRC2, SLC36A4, SEPTIN10, TARS1, YAP1, UBASH3B, AASDHPPT, RECQL, YOD1, CLIP4, SLC35F2, FAM3C, MET, CDCP1, GNPDA2,
TRIT1, PDGFC, CALU, PAQR3, ZC3H12C, ZW10, GOPC, ADAM17, GLS, PKN2, KCTD9, IGF2BP2, IMPA1, SMIM13, PANX1, TMED5, STARD4, RNF8, FAM3C2P, RAB3GAP1, SLFN12, MID1, CORO1C, EXT1, TMEM123,
SGCB, CEP57, ALKBH8, FBXO30, ATG4C, FRMD6, CDC42EP3, PGBD1, GBE1, MSN, CKAP2L, SRPK1, GLMN, HMGN4, PAK1IP1, GNG12, RBM7, PUM3, C1GALT1, ACTR3, EHBP1, SPART, CTTNBP2NL, LRRC42, UBA3,
PRNP, PSMD1, RCN1, CLDND1, SLC71A1, RRAS2, DIPK1A, PAFAH1B1, SDAD1, LUZP1, LDHB, GOLT1B, CCDC50, RAI14, DCUN1D5, ARF4, ATP2C1, OXSR1, LIG4, EIF2AK4, SERPINB8, TNFRSF10D, LRRC40, SIRAL1, ACSL4,
CUL5, PALM2AKAP2, ARL6, ZNHIT6, SGMS2, NOC3L, ATP10D, SDHAF3, TEAD1, ZNF697, TMX3, SH3GLB1, FEZ2, TRMT11, USP28, OBI1, EIF5A2, ERO1A, C5orf15, ERLIN1, HSD17B12, TMEM237, LMAN1, SOCS5, DCBLD2,
RWDD4, CTNNAL1, EXT2, GTF2F2, CAPN2, NCK1, MED31, ADAM9, CEP170, NT5E, PRKD3, ANXA1, CPOX, UCHL3, BTBD10, PGM1, ADORA2B, ANXA2, BAG2, WDCP, NCEH1, CLDN12, CCT8, AZI2, KCNQ5,
CDC50A, SLC9A6, ELL2, PHLDA1, LBR, GART, UBE2E3, DEK, NDFIP2, LTV1, DNAJC25, MINPP1, RLIG1, HTR7, HS2ST1, CAP1, ARHGAP42, GPX8, RTN4, SLC20A1, ATAD1, SMARCA1, VPS26A, ZFP91, BTG3,
USO1, OSMR, HCCS, AJUBA, CUL2, ATP11B, IPO7, SNAI2, TNPO1, ETV5, ARL13B, PPP4R1, ABCB7, SSR1, RNF145, CPNE8, NECTIN3, TCEAL9, DERL2, DNAJB4, ITGA2, CHM, GPN1, DYNC1I2, SOAT1,
ETV1, CASP3, PAM, NCAPG, AIDA, NDUFAF2, THAP1, UBA6, FAM76B, RRAGC, PAFAH1B2, AMOTL1, ANXA5, INPP1, RIOK1, FAM171A1, SACM1L, TBC1D23, TMEM69, TBCEL, ZNF502, COMMD8, SNX7, DDX10, PIGK,
DLAT, TMEM92, MGAT2, MAP4K4, PITPNB, HPF1, STAM, RASAL2, SDHD, RPF2, TMED7-TICAM2, CWC22, CD59, MAT2B, EIF2S2, KDSR, EIF3A, EEF1E1, RIOX2, DHX33, NAB1, CDCA7L, ADAM10, B3GNT5, RPS6KC1,
GLIPR1, IKBIP, PYGL, ARHGAP21, CHORDC1, NAA35, DIS3, IPO5, MYO10, PWP1, SLC35G2, TLCD3A, PRRG1, SMNDC1, UFSP2, CFL2, SLC18B1, ZSCAN23, METTL4, DYNC1LI1, FRMD5, MAPRE1, NUS1, DYRK3, SELENOF,
ADH5, ZBTB38, TRMT10C, LRP12, TTC4, HYCC1, SLC35B3, CAST, F3, TYW3, TXNDC9, ZNF518B, KCTD14, TNFRSF21, EPHB2, PVR, SMARCAD1, TSLIG3A, MAP4K5, NRBF2, BNIP2, CD109, COPB1, ADPRM

Transcription factor: JRKL (JRK like)
